Organism: Mus musculus
Source: miEAA, GO Annotations indirect mature

microRNAs (26):
mmu-miR-3085-3p, mmu-miR-129-2-3p, mmu-miR-294-3p, mmu-miR-129-1-3p, mmu-miR-1983, mmu-miR-1896, mmu-miR-495-3p, mmu-miR-291a-3p, mmu-miR-302b-3p, mmu-miR-5127, mmu-miR-150-5p, mmu-miR-669b-5p, mmu-miR-703, mmu-miR-129-5p, mmu-miR-302a-3p, mmu-miR-295-3p, mmu-miR-3110-5p, mmu-miR-3064-5p, mmu-miR-5125, mmu-miR-1192, mmu-miR-3087-3p, mmu-miR-302d-3p, mmu-miR-412-3p, mmu-miR-5101, mmu-miR-105,
mmu-miR-3470b

microRNA set: Scc2-Scc4 cohesin loading complex (GO:0090694)
